Organism: Homo sapiens
Source: miEAA, miRTarBase mature

microRNAs (16):
hsa-miR-101-3p, hsa-miR-140-5p, hsa-miR-143-5p, hsa-miR-148a-3p, hsa-miR-148b-3p, hsa-miR-152-3p, hsa-miR-15b-3p, hsa-miR-18a-5p, hsa-miR-2054, hsa-miR-222-3p, hsa-miR-323b-5p, hsa-miR-410-5p, hsa-miR-494-5p, hsa-miR-582-5p, hsa-miR-6499-3p, hsa-miR-6504-3p

microRNA set: GLRX5
